# DNMT1 (DNA methyltransferase 1)

Organism: Homo sapiens
Source: ChEA3 tissue library, urinary
Content: genes co-expressed with the factor in samples of this tissue

Co-expressed genes (300):
CHAF1A, UHRF1, RAD54L, INCENP, GTSE1, NUP188, MYBL2, CAD, NCAPD2, TROAP, TIMELESS, NUP62, MCM5, TCOF1, CLSPN, MCM4, SSRP1, LMNB1, KHSRP, LMNB2, SMPD4, DTL, NCAPD3, PRC1, FOXM1,
FANCA, NCAPH, KIF4A, POLE, ZWINT, SUPT16H, NCAPG, PLK1, CKAP2, TPX2, CDC45, PKN3, CDCA8, SMC4, THOP1, KIF11, MCM2, KIFC1, NOLC1, PTBP1, MCM10, RFC5, HROB, ESPL1, STIL,
CKAP5, CDCA7, KPNB1, MCM7, IPO4, MCM6, CENPO, KIF2C, ORC1, ILF3, LIG1, NUSAP1, PARP1, FSD1, ELOVL2, EXOSC10, IQGAP3, PA2G4, KMT5A, CDT1, EZH2, ERCC2, PPM1G, EME1, RRM1,
CDCA4, DCLRE1B, UBE2S, XPO5, RUVBL2, POLD1, KRI1, KIF24, EFTUD2, DDX12P, RCC1, POLA2, FOXG1, CDK2, CCNF, TRIP13, CTPS1, DNAAF5, KIF20A, UBE2O, NOP2, TMEM201, KIF14, SF3A3, PIP5K1A,
STIP1, NT5DC2, FBXO5, PRDM13, DHFR, BLM, TOP2A, PSMC3IP, MCM3, IGF2BP1, PSRC1, TTK, SNRNP200, TFDP1, TOPBP1, CDC7, CEP85, H2AX, SIGMAR1, ZC3H18, KATNB1, FANCI, KIF15, CCT3, ENTREP3,
CDC25C, DHX33, SF3A1, WDR5, CDC25A, RNF40, NOC2L, SIMC1, NUF2, SLC10A4, USP39, EXO1, TRIM28, FEN1, RECQL4, FANCG, HNRNPUL1, SMC3, NCAPG2, ERCC3, MYBBP1A, SMC2, TUBG1, ATAD3A, RHOQP1,
MAP7D3, MKI67, MCMBP, ZNF887P, TICRR, TACC3, NUP153, RFC2, ILF2, EIF3B, RANGAP1, DEPDC1, RAVER1, TTLL4, NEMP1, SETD1A, LBR, FBL, DHX30, LHX2, SAE1, KPNA2, SNRPA, BYSL, SIX1,
RACGAP1, PRMT5, ASF1B, CCNA2, HCFC1, KIF18A, AURKB, LIN9, PFAS, EIF4G1, DDX21, GTF3C5, HMGN2, NUP205, VARS1, CDC6, GEMIN4, MELK, TAF5, TCF19, KIF23, CHD1L, UBQLN4, CDCA5, PRR11,
PLK4, NAT10, MAP6D1, BUB1, PPP2R5D, RCC2, TRAIP, C9orf40, SMC1A, USP1, MDC1, TEDC2, ZNF689, BORA, RAET1K, TYMS, MCIDAS, WASF1, KIF22, DLX1, NONO, WDHD1, ARHGAP11A, CCNB1, MTHFD1,
PRCC, RUMY2, CIP2A, TSR1, CDC20, KIF7, GATAD2A, GTF3C1, SCML2, POLE3, RRM2, CENPE, BCL2L12, CSNK1E, NDC1, TOP3A, POLR3A, NEIL3, SKA3, PAICS, AARS2, FOXRED2, PCGF6, CNOT9, XRCC3,
PPP5C, HNRNPL, WRAP73, POU4F1, DROSHA, KNSTRN, PPRC1, AURKA, GRK6, CTB-50L17.10, HMGB2, RNASEH2A, CDCA3, ELK1, BIRC5, RP11-22B23.1, PRPF8, ENTR1, TTLL12, PELP1, PSMD3, TOMM40, SPINDOC, ELAVL2, DPYSL5,
SAP130, UBE2T, CDK5RAP2, SNRNP40, CBX2, SF3A2, NDOR1, DDX39A, CDKN2A, DPF1, IARS1, CARM1, DLX2, CKAP2L, IPO5, CSE1L, CDCA2, PRIM1, PPAN, CDK16, TARS1, FARSA, CENPA, MTFR2, TNPO2
